microRNA set: COPI-coated vesicle
Species: Homo sapiens
Database: miEAA, miRPathDB GO Cellular component mature

microRNAs (3):
hsa-miR-30a-5p, hsa-miR-449b-3p, hsa-miR-4682
